Sp1
Drosophila melanogaster, FlyEnrichr library GO Molecular Function 2018

Set type: genes annotated to a Gene Ontology molecular function

Genes (56):
Antp, Blimp-1, C15, Camta, cav, CG12071, CG1529, CG3032, CG31612, CG32121, CG3328, CG42741, CG7987, CG8944, CrebA, CrebB, dar1, dati, dpn, dysf, E(spl)m5-HLH, E(spl)mdelta-HLH, E2f1, Elba1, erm,
foxo, hkb, Ibf1, Ibf2, ind, Kr, lz, MBD-like, Med, Optix, ovo, pho, phol, pros, Ptx1, sens, Sidpn, sna, Spps, sqd, Sry-beta, Sry-delta, Su(H), su(Hw), Taf1,
Taf2, trh, Trl, Ubx, Utx, zld
